Organism: Homo sapiens
Source: Human Phenotype Ontology gene annotations

Genes with this phenotype in their diseases (60):
- AARS1 (alanyl-tRNA synthetase 1): leukoencephalopathy, hereditary diffuse, with spheroids 2 (OMIM:619661, 1/2)
- ADH1C (alcohol dehydrogenase 1C (class I), gamma polypeptide): late-onset Parkinson disease (OMIM:168600)
- APOE (apolipoprotein E): Alzheimer disease 3 (OMIM:607822)
- ATP7B (ATPase copper transporting beta): Wilson disease (ORPHA:905, frequent); Wilson disease (OMIM:277900)
- ATXN2 (ataxin 2): late-onset Parkinson disease (OMIM:168600)
- ATXN3 (ataxin 3): late-onset Parkinson disease (OMIM:168600)
- ATXN8OS (ATXN8 opposite strand lncRNA): late-onset Parkinson disease (OMIM:168600)
- CHMP2B (charged multivesicular body protein 2B): frontotemporal dementia and/or amyotrophic lateral sclerosis 7 (OMIM:600795); Behavioral variant of frontotemporal dementia (ORPHA:275864, very frequent); Progressive non-fluent aphasia (ORPHA:100070, occasional)
- CMPK2 (cytidine/uridine monophosphate kinase 2): Bilateral striopallidodentate calcinosis (ORPHA:1980, frequent)
- DCTN1 (dynactin subunit 1): Perry syndrome (ORPHA:178509, occasional)
- EIF2B1 (eukaryotic translation initiation factor 2B subunit alpha): leukoencephalopathy with vanishing white matter 1 (OMIM:603896)
- GBA1 (glucosylceramidase beta 1): late-onset Parkinson disease (OMIM:168600)
- GRN (granulin precursor): GRN-related frontotemporal lobar degeneration with Tdp43 inclusions (OMIM:607485); Behavioral variant of frontotemporal dementia (ORPHA:275864, very frequent); Progressive non-fluent aphasia (ORPHA:100070, occasional)
- HLA-DQB1 (major histocompatibility complex, class II, DQ beta 1): inherited Creutzfeldt-Jakob disease (OMIM:123400)
- HTT (huntingtin): Huntington disease (OMIM:143100)
- JAM2 (junctional adhesion molecule 2): Bilateral striopallidodentate calcinosis (ORPHA:1980, frequent)
- JPH3 (junctophilin 3): Huntington disease-like 2 (ORPHA:98934, frequent)
- MAPT (microtubule associated protein tau): Pick disease (OMIM:172700); semantic dementia (OMIM:600274); Behavioral variant of frontotemporal dementia (ORPHA:275864, very frequent); 3 more
- MMACHC (metabolism of cobalamin associated C): Methylmalonic acidemia with homocystinuria, type cblC (ORPHA:79282, occasional)
- MT-CO1 (mitochondrially encoded cytochrome c oxidase I): MELAS (ORPHA:550, occasional)
- MT-CO2 (mitochondrially encoded cytochrome c oxidase II): MELAS (ORPHA:550, occasional)
- MT-CO3 (mitochondrially encoded cytochrome c oxidase III): MELAS (ORPHA:550, occasional)
- MT-ND1 (mitochondrially encoded NADH dehydrogenase 1): MELAS (ORPHA:550, occasional)
- MT-ND4 (mitochondrially encoded NADH dehydrogenase 4): MELAS (ORPHA:550, occasional)
- MT-ND5 (mitochondrially encoded NADH dehydrogenase 5): MELAS (ORPHA:550, occasional)
- MT-ND6 (mitochondrially encoded NADH dehydrogenase 6): MELAS (ORPHA:550, occasional)
- MT-TF (mitochondrially encoded tRNA phenylalanine): MELAS (ORPHA:550, occasional)
- MT-TH (mitochondrially encoded tRNA histidine): MELAS (ORPHA:550, occasional)
- MT-TL1 (mitochondrially encoded tRNA leucine 1 (UUA/G)): MELAS (ORPHA:550, occasional)
- MT-TQ (mitochondrially encoded tRNA glutamine): MELAS (ORPHA:550, occasional)
- MT-TS1 (mitochondrially encoded tRNA serine 1 (UCN)): MELAS (ORPHA:550, occasional)
- MT-TS2 (mitochondrially encoded tRNA serine 2 (AGU/C)): MELAS (ORPHA:550, occasional)
- MT-TT (mitochondrially encoded tRNA threonine): late-onset Parkinson disease (OMIM:168600)
- MT-TW (mitochondrially encoded tRNA tryptophan): MELAS (ORPHA:550, occasional)
- MYORG (myogenesis regulating glycosidase): Bilateral striopallidodentate calcinosis (ORPHA:1980, frequent)
- NAA60 (N-alpha-acetyltransferase 60, NatF catalytic subunit): Bilateral striopallidodentate calcinosis (ORPHA:1980, frequent)
- NF2 (NF2, moesin-ezrin-radixin like (MERLIN) tumor suppressor): NF2-related schwannomatosis (OMIM:101000, 1/63)
- NOTCH3 (notch receptor 3): cerebral arteriopathy, autosomal dominant, with subcortical infarcts and leukoencephalopathy, type 1 (OMIM:125310, 1/1)
- NR4A2 (nuclear receptor subfamily 4 group A member 2): late-onset Parkinson disease (OMIM:168600)
- PDGFB (platelet derived growth factor subunit B): Bilateral striopallidodentate calcinosis (ORPHA:1980, frequent)
- PDGFRB (platelet derived growth factor receptor beta): Bilateral striopallidodentate calcinosis (ORPHA:1980, frequent)
- PLA2G6 (phospholipase A2 group VI): PLA2G6-related neurodegeneration, adult-onset (ORPHA:199351, occasional); autosomal recessive Parkinson disease 14 (OMIM:612953, 1/2)
- PNPLA6 (patatin like domain 6, lysophospholipase): Cerebellar ataxia-hypogonadism syndrome (ORPHA:1173, occasional)
- PRNP (prion protein (Kanno blood group)): Inherited Creutzfeldt-Jakob disease (ORPHA:282166, frequent); Gerstmann-Straussler-Scheinker syndrome (OMIM:137440); inherited Creutzfeldt-Jakob disease (OMIM:123400); 2 more
- PSEN1 (presenilin 1): Pick disease (OMIM:172700); semantic dementia (OMIM:600274); Alzheimer disease 3 (OMIM:607822); 2 more
- RNF216 (ring finger protein 216): Cerebellar ataxia-hypogonadism syndrome (ORPHA:1173, occasional)
- RRP12 (ribosomal RNA processing 12 homolog): Bilateral striopallidodentate calcinosis (ORPHA:1980, frequent)
- SLC20A2 (solute carrier family 20 member 2): Bilateral striopallidodentate calcinosis (ORPHA:1980, frequent)
- SNCAIP (synuclein alpha interacting protein): late-onset Parkinson disease (OMIM:168600)
- SQSTM1 (sequestosome 1): Behavioral variant of frontotemporal dementia (ORPHA:275864, very frequent); frontotemporal dementia and/or amyotrophic lateral sclerosis 3 (OMIM:616437)
- TBK1 (TANK binding kinase 1): frontotemporal dementia and/or amyotrophic lateral sclerosis 4 (OMIM:616439)
- TBP (TATA-box binding protein): late-onset Parkinson disease (OMIM:168600)
- TIA1 (TIA1 cytotoxic granule associated RNA binding protein): amyotrophic lateral sclerosis 26 with or without frontotemporal dementia (OMIM:619133, 1/9)
- TIMM8A (translocase of inner mitochondrial membrane 8A): Mohr-Tranebjaerg syndrome (ORPHA:52368, occasional)
- TMEM106B (transmembrane protein 106B): Behavioral variant of frontotemporal dementia (ORPHA:275864, very frequent); Progressive non-fluent aphasia (ORPHA:100070, occasional)
- TREM2 (triggering receptor expressed on myeloid cells 2): Nasu-Hakola disease (ORPHA:2770, very frequent); polycystic lipomembranous osteodysplasia with sclerosing leukoencephalopathy 1 (OMIM:221770); Behavioral variant of frontotemporal dementia (ORPHA:275864, very frequent); 1 more
- TYROBP (transmembrane immune signaling adaptor TYROBP): Nasu-Hakola disease (ORPHA:2770, very frequent); polycystic lipomembranous osteodysplasia with sclerosing leukoencephalopathy 1 (OMIM:221770)
- VCP (valosin containing protein): frontotemporal dementia and/or amyotrophic lateral sclerosis 6 (OMIM:613954, 1/9); Behavioral variant of frontotemporal dementia (ORPHA:275864, very frequent); Progressive non-fluent aphasia (ORPHA:100070, occasional)
- VPS13A (vacuolar protein sorting 13 homolog A): VPS13A-related neurodegenerative disease (OMIM:200150)
- XPR1 (xenotropic and polytropic retrovirus receptor 1): Bilateral striopallidodentate calcinosis (ORPHA:1980, frequent)

Genes in whose patients this phenotype was looked for and not seen (1):
- SLC9A6 (solute carrier family 9 member A6): X-linked female-restricted neurodegenerative disorder with Parkinsonism and cognitive impairment (OMIM:301142, 0/2)

Phenotype: Personality changes
An abnormal shift in patterns of thinking, acting, or feeling.
Identifier: HP:0000751
Synonyms: Personality change
Parent terms: is a Impairment in personality functioning
